Organism: Rattus norvegicus
Source: Rat Genome Database disease ontology annotations
Evidence codes: IEP expression pattern; ISO sequence orthology

Genes annotated directly (2):
- Rhoa (ras homolog family member A): IEP PMID:17109064
- Camk2a (calcium/calmodulin-dependent protein kinase II alpha): ISO from ClinVar PMID:25741868

Disease: fetal alcohol syndrome
A fetal alcohol spectrum disorder that results in severe mental and physical defects which can develop in a child when the mother drinks alcohol during pregnancy. The presenting features include craniofacial dysmorphology (microcephaly, smooth philtrum, thin upper lip, small eye openings), pre- and postnatal growth deficiency, and central nervous system dysfunction.
Identifier: DOID:0050665
Parent terms: is a fetal alcohol spectrum disorder; is a syndrome
